Gene set: regulation of membrane potential (GO:0042391)
Species: Danio rerio
Database: FishEnrichr library GO Biological Process GeneRIF Predicted zscore
Set type: genes predicted for the term from their co-expression with genes already linked to it

Genes (91):
- adgra2 (adhesion G protein-coupled receptor A2)
- ahr2 (aryl hydrocarbon receptor 2)
- akt2 (AKT serine/threonine kinase 2)
- apoa4b.1 (apolipoprotein A4 b, tandem duplicate 1)
- aqp3a (aquaporin 3a)
- aqp8a.1 (aquaporin 8a, tandem duplicate 1)
- cav1 (caveolin 1)
- cavin1b (caveolae associated protein 1b)
- ccdc80 (coiled-coil domain containing 80)
- cd2ap (CD2 associated protein)
- cdh5 (cadherin 5)
- cemip2 (cell migration inducing hyaluronidase 2)
- col12a1a (collagen, type XII, alpha 1a)
- col12a1b (collagen, type XII, alpha 1b)
- col18a1a (collagen type XVIII alpha 1 chain a)
- col1a1a (collagen, type I, alpha 1a)
- col1a1b (collagen, type I, alpha 1b)
- col4a5 (collagen type IV alpha 5 chain)
- col4a6 (collagen, type IV, alpha 6)
- creb3l2 (cAMP responsive element binding protein 3 like 2)
- cyp3a65 (cytochrome P450, family 3, subfamily A, polypeptide 65)
- dtnba (dystrobrevin, beta a)
- dusp6 (dual specificity phosphatase 6)
- ehd1b (EH domain containing 1b)
- eng (endoglin)
- epas1b (endothelial PAS domain protein 1b)
- erbb2 (erb-b2 receptor tyrosine kinase 2)
- erbb3a (erb-b2 receptor tyrosine kinase 3a)
- erbb3b (erb-b2 receptor tyrosine kinase 3b)
- f10 (coagulation factor X)
- fgfr2 (fibroblast growth factor receptor 2)
- flt1 (fms related receptor tyrosine kinase 1)
- foxo4 (forkhead box O4)
- fzd2 (frizzled class receptor 2)
- gamt (guanidinoacetate N-methyltransferase)
- gas6 (growth arrest specific 6)
- gna12a (G protein subunit alpha 12a)
- heg1 (heart development protein with EGF like domains 1)
- hspg2 (heparan sulfate proteoglycan 2)
- igf2b (insulin like growth factor 2b)
- il6st (interleukin 6 cytokine family signal transduce)
- inppl1a (inositol polyphosphate phosphatase like 1a)
- itgb1a (integrin subunit beta 1a)
- jam3b (junctional adhesion molecule 3b)
- jupa (junction plakoglobin a)
- kdr (kinase insert domain receptor (a type III receptor tyrosine kinase))
- kdrl (kinase insert domain receptor like)
- krt8 (keratin 8)
- ldb3a (LIM domain binding 3a)
- ltbp3 (latent transforming growth factor beta binding protein 3)
- lum (lumican)
- macf1a (microtubule actin crosslinking factor 1a)
- mdka (midkine a)
- mef2ca (myocyte enhancer factor 2ca)
- mmp14a (matrix metallopeptidase 14a (membrane-inserted))
- mmp14b (matrix metallopeptidase 14b (membrane-inserted))
- mmp2 (matrix metallopeptidase 2)
- msrb3 (methionine sulfoxide reductase B3)
- myh10 (myosin, heavy chain 10, non-muscle)
- myo18aa (myosin XVIIIAa)
- myo18ab (myosin XVIIIA b)
- myo1cb (myosin Ic, paralog b)
- myo1ea (myosin IEa)
- myo5b (myosin VB)
- net1 (neuroepithelial cell transforming 1)
- notch1b (notch receptor 1b)
- piezo1 (piezo type mechanosensitive ion channel component 1 (Er blood group))
- plod1a (procollagen-lysine, 2-oxoglutarate 5-dioxygenase 1a)
- plxnb2a.1 (plexin b2a, tandem duplicate 1)
- ppp2r3a (protein phosphatase 2, regulatory subunit B'', alpha)
- prkar1aa (protein kinase, cAMP-dependent, regulatory, type I, alpha (tissue specific extinguisher 1) a)
- rab11a (RAB11a, member RAS oncogene family)
- rbp4 (retinol binding protein 4, plasma)
- rhoua (ras homolog family member Ua)
- rock2a (rho-associated, coiled-coil containing protein kinase 2a)
- rpl5a (ribosomal protein L5a)
- sdc2 (syndecan 2)
- slc26a2 (solute carrier family 26 member 2)
- slit3 (slit homolog 3 (Drosophila))
- smad1 (SMAD family member 1)
- sparc (secreted protein, acidic, cysteine-rich (osteonectin))
- tbx2b (T-box transcription factor 2b)
- tgfb3 (transforming growth factor, beta 3)
- tp53bp2a (tumor protein p53 binding protein, 2a)
- tp63 (tumor protein p63)
- trpv4 (transient receptor potential cation channel, subfamily V, member 4)
- vclb (vinculin b)
- vdac2 (voltage-dependent anion channel 2)
- vgll4b (vestigial-like family member 4b)
- yap1 (Yes1 associated transcriptional regulator)
- zeb1b (zinc finger E-box binding homeobox 1b)
